Transcription factor: BCL11B (BCL11 transcription factor B)
Species: Homo sapiens
Database: ChEA3 tissue library, fibroblast
Content: genes co-expressed with the factor in samples of this tissue

Co-expressed genes (300):
RP5-901A4.4 RP11-116K4.1 RP4-665N4.4 AC010132.11 MOGAT1 RP5-878I13.2 RP11-576C2.1 AF186192.5 ENPP7P11 AC079753.5 RP13-210D15.8 UBE2CP3 RUBCNL PTPRCAP RP11-169L17.5 RAB42P1 RFX3 GTF2A1L VTCN1 FITM1 CTD-2049O17.1 CFL1P7 AC066692.3 SLC25A6P5 ARHGAP40
RP11-88E18.1 RYR2 RP11-230C9.1 VAV3 VWC2L YWHAZP8 PCDHAC1 KIF1A PNOC DCLRE1CP1 NSG2 NAP1L2 CD164L2 ARHGAP12 LYPLA1P1 SPAG6 RP11-383F6.1 TRGV9 WNT3A SLC8A3 PRKCQ FAT3 CDS1 ESPNP ANKDD1B
RP11-89K10.2 RP11-253I19.4 MATR3 OR52N4 NXF2B RP11-696L21.2 PVRIG2P CATSPER4 HOMER1 ENO4 RP11-504G3.4 PAWRP1 RFPL3 ADCY1 CICP5 OR13A1 KIF5C TSPO2 FAM187B2P ADGRL1 IL17A ATP8A1 UBR5 KDM5B SEPTIN3
RP11-301M17.1 RP11-434H6.2 RARRES2P1 FAM169A ZNF318 RP11-746P2.3 CD247 RPL32P35 ELOA3DP PARVG RP11-746P2.6 CSRNP3 EPHA8 LGALS9B DCLK1 RP11-815J4.5 SCAMP5 MTND5P35 LRBA HORMAD2 PPP2R2B OR2AP1 ZNF813 TCP11X2 SUPT20HL2
RNF152P1 OR4F7P SIGLEC12 SCGN MAGEB1 PRR35 HDGFL1 NPAP1P6 PABPC1P8 SPZ1 RP11-457I16.4 LIPT1P1 OR5BB1P ANKRD66 FATE1 AC092638.1 DNAJB8 OR10G6 GRK3 RP11-626K17.5 OR2T6 SLC2A7 MARK2P13 OPN1MW3 BRCC3P1
KLK15 OR5T3 MTND3P13 MTND1P28 FAM24A USP17L27 USP17L28 USP17L29 USP17L30 PNPT1P2 C16orf78 SLC34A1 IFNA16 CLASP2 ABCD1P2 TMEM82 SPATA31A6 RP11-88L20.1 NIP7P1 STRCP1 AC018880.1 RP11-534P19.1 SPATA31D3 AC005255.6 SPO11
GARIN3 CAMSAP3 TRPV5 RP11-501H19.2 IRF5P1 OR7G2 FTHL17 TCF20 PRAMEF22 MED15P8 PASD1 SPRR2B CNTN1 TTBK1 FMO10P RRAGD LONRF2P2 OR6C3 OR5AC4P RMND5A RP11-358N4.6 SLC10A2 SPATA31D4 FAM47A SLC22A12
OR11H2 RP11-334E6.4 PPP1R16B MTND4P5 CCR2 TRAV3 PRAMEF15 HIRAP1 KIF1B KCNA2 GFRA4 RP11-182E14.1 AC093063.2 RP11-126O22.9 EI24P3 POM121L3P PIGPP4 OR14C36 CHD8 AP000403.3 RP11-399F4.1 UBTFL1 CARTPT BNIP3P41 RP11-170L3.7
AC136352.1 OR5M3 RP11-768G3.1 UGT2B29P NDUFS5P4 OR51L1 NPAP1P4 C1QL1P1 RP11-468N14.5 CLUHP11 RP11-179G8.1 OR6C75 PDE6G OR4Q1P RP11-104H15.12 OR52N3P GLUD1P9 POTEA RP11-282M24.1 SAGE3P PRAMEF34P LA16C-60G3.6 OR8A2P RP11-59D5__B.3 APCS
HK3 AKAP4 FOXD4L6 LCN8 ZNF646P1 OR1M1 KRT18P50 OR1I1 OR2G6 NRXN2 RP11-342M1.6 PPP1R2C RP11-589N15.1 FAM166AP6 THEMIS3P LILRA1 RP11-216N14.5 GOLGA8EP MTND4P27 LMTK3 RP11-41L14.1 NCR2 RP11-50I19.1 RP3-477O4.5 LYZL2
RP4-591B8.3 OTP SLC20A1P3 RP11-380D15.2 P2RY10BP DOCK3 IFNL3 RP11-548K12.5 RP11-366M4.19 FABP3P2 RPSAP68 ADAM2 AC090954.5 MTND2P18 RP11-402P6.2 ACTL9 GPR42 MGAM2 GTF2F2P2 TMPRSS11GP KRT125P TRIM60P13 RP11-16P20.2 CCNL2P1 FCGR2C
SPATA31F2P VN2R3P RIMBP2 HSD3BP2 OR6B3 PER3 FMR1NB CROCCP1 PPIAP17 OR51I2 ITIH6 RP11-692E14.1 VN2R1P GRAMD4P2 CRP RP11-104C4.2 GAS2L1P1 CTAGE16P FABP9 KRTAP10-7 TEX15 ELOVL6 PREX2 PPP1R26P3 AVPR1B
